# Chloranil CTD 00005628

Organism: Homo sapiens
Source: Enrichr library DSigDB
Set type: genes related to a drug: targets, kinase assay hits, perturbation signatures and literature links
Resource: http://tanlab.ucdenver.edu/DSigDB/DSigDBv1.0/

Genes (30):
ESM1, ALDH1A1, MAPT, VDR, NR1H4, AHR, NFE2L2, HPGD, TDP1, UBC, GOSR2, RGS12, ALOX15, GAPDH, RND3, ESR1, PPARD, FBXO32, CYP3A4, CYP19A1, MAPK1, HSD17B10, FTL, NR3C1, KCNH2,
GNAI1, PTGER2, HSPB1, TP53, AR
